Organism: Homo sapiens
Source: CellMarker 2.0
Tissue: Lung
Condition: Lung adenocarcinoma

Marker genes (2):
- AGER (advanced glycosylation end-product specific receptor): experiment (PMID 34764257)
- PDPN (podoplanin): experiment (PMID 34764257)

Cell type: Alveolar epithelial cell Type 1, Lung, Lung adenocarcinoma
Cell Ontology: CL:0002062
Papers: Deciphering cell lineage specification of human lung adenocarcinoma with single-cell RNA sequencing. Nature communications 2021 (PMID 34764257)
